Organism: Mus musculus
Source: Enrichr library MGI Mammalian Phenotype 2017
Set type: genes associated with a phenotype

Genes (14):
Cc2d1a, Unc13a, Stx1a, Snap91, Dbnl, Itsn1, Pip5k1c, Caly, Dnm1, Dnajc6, Pacsin1, Syn1, Ap1s2, Stx1b

Set: MP:0004770 abnormal synaptic vesicle recycling
